microRNA set: enzyme-linked receptor protein signaling pathway (GO:0007167)
Species: Mus musculus
Database: miEAA, GO Annotations indirect mature

microRNAs (11):
mmu-miR-343, mmu-miR-149-5p, mmu-miR-23a-3p, mmu-miR-1930-5p, mmu-miR-1896, mmu-miR-3064-5p, mmu-miR-760-3p, mmu-miR-3085-3p, mmu-miR-375-3p, mmu-miR-3473c, mmu-miR-34b-5p
